RPS25 (Homo sapiens): relations recorded in curated interaction databases

RPS25 interacts with AAR2 (BioGRID) [PMID 28515276]; AATF (BioGRID) [PMID 31363146]; ABCE1 (BioGRID) [PMID 25659154]; ACE2 (BioGRID) [PMID 36057605]; ACIN1 (BioGRID) [PMID 35831314]; AGO4 (IntAct) [PMID 19167051]; AGR2 (BioGRID) [PMID 30575818]; AHSA1 (BioGRID) [PMID 26693507]; APP (BioGRID) [PMID 21832049]; ARAF (BioGRID) [PMID 29777862]; ARIH2 (BioGRID) [PMID 31253590]; ASXL2 (BioGRID) [PMID 36180891]; ASXL3 (BioGRID) [PMID 36180891]; ATG13 (BioGRID) [PMID 35271311]; ATG4B (BioGRID) [PMID 35271311]; AURKB (BioGRID) [PMID 23443559]; BAP1 (BioGRID) [PMID 35446349]; BIRC3 (BioGRID) [PMID 30948266]; BRCA1 (BioGRID) [PMID 26831064]; BTF3 (BioGRID) [PMID 33644029]; BTRC (BioGRID) [PMID 36199071]; BYSL (BioGRID) [PMID 35271311]; CAND1 (IntAct/BioGRID) [PMID 21145461]; CAPRIN1 (BioGRID) [PMID 35271311]; CAPZB (BioGRID) [PMID 35271311].
RPS25 interacts with CCAT1 (BioGRID) [PMID 34431227]; CCNF (BioGRID) [PMID 33729478, 36114006]; CD81 (BioGRID) [PMID 23463506]; CDC5L (BioGRID) [PMID 11101529, 22939629]; CDK9 (BioGRID) [PMID 26209609]; CDKN1A (BioGRID) [PMID 23443559]; CEP250 (BioGRID) [PMID 23443559]; CEP57 (BioGRID) [PMID 23443559]; CEP63 (IntAct) [PMID 35709258]; CEP76 (BioGRID) [PMID 23443559]; CFTR (IntAct) [PMID 29924966]; CHD3 (BioGRID) [PMID 28977666]; CHD4 (BioGRID) [PMID 28977666]; CHIC2 (BioGRID) [PMID 36108743]; CIT (BioGRID) [PMID 31586073]; COPS5 (IntAct/BioGRID) [PMID 21145461]; CRBN (BioGRID) [PMID 26990986]; CRK (BioGRID) [PMID 19380743]; CSNK2A1 (BioGRID) [PMID 35271311]; CSNK2A2 (BioGRID) [PMID 35271311]; CTBP1 (IntAct) [PMID 31041561]; CTCF (BioGRID) [PMID 35271311]; CUL1 (IntAct/BioGRID) [PMID 21145461]; CUL2 (IntAct/BioGRID) [PMID 21145461]; CUL3 (IntAct/BioGRID) [PMID 21145461, 35563538].
RPS25 interacts with CUL4B (IntAct/BioGRID) [PMID 21145461]; CUL5 (IntAct/BioGRID) [PMID 21145461]; CUL7 (BioGRID) [PMID 24711643]; CYLD (BioGRID) [PMID 27591049]; DCPS (BioGRID) [PMID 29478914]; DDRGK1 (BioGRID) [PMID 32807901]; DDX24 (BioGRID) [PMID 22939629, 35864588]; DDX39B (BioGRID) [PMID 35271311]; DDX3X (BioGRID) [PMID 35831314]; DDX6 (BioGRID) [PMID 35271311]; DIMT1 (BioGRID) [PMID 27684187]; DISC1 (IntAct/BioGRID) [PMID 29961565]; DNAJA3 (BioGRID) [PMID 33957083]; DNAJB4 (BioGRID) [PMID 33957083]; DNAJB5 (BioGRID) [PMID 33957083]; DOT1L (BioGRID) [PMID 35850772]; DRG1 (BioGRID) [PMID 35271311]; DUX4 (IntAct/BioGRID) [PMID 26816005]; E2F4 (BioGRID) [PMID 35253629]; EFTUD2 (BioGRID) [PMID 28515276]; EIF2S3 (BioGRID) [PMID 35271311]; EIF3A (BioGRID) [PMID 22863883]; EIF3B (BioGRID) [PMID 35271311]; EIF3E (BioGRID) [PMID 22863883]; EIF3L (BioGRID) [PMID 22863883].
RPS25 interacts with EIF4B (BioGRID) [PMID 29228324]; EIF4G1 (BioGRID) [PMID 24248602]; EIF5 (BioGRID) [PMID 35271311]; EMC9 (BioGRID) [PMID 35271311]; ENY2 (BioGRID) [PMID 35271311]; ESR2 (IntAct) [PMID 21182203]; EWSR1 (BioGRID) [PMID 24999758]; EXOSC1 (IntAct/BioGRID) [PMID 26496610]; EZH2 (BioGRID) [PMID 36517590]; FANCD2 (BioGRID) [PMID 31180492]; FAU (IntAct/BioGRID) [PMID 22863883, 25901680, 26344197, 29143818]; FBXO7 (BioGRID) [PMID 27503909]; FBXW7 (BioGRID) [PMID 33658012]; FGFR1 (IntAct) [PMID 31585087]; FHIP2A (IntAct) [PMID 34882091]; FHIP2B (IntAct) [PMID 34882091]; FN1 (IntAct/BioGRID) [PMID 19738201]; FOLR1 (BioGRID) [PMID 34185411]; FOS (IntAct) [PMID 20195357]; FUS (IntAct) [PMID 27460707]; FZR1 (BioGRID) [PMID 33306668]; G3BP1 (BioGRID) [PMID 35271311]; G3BP2 (BioGRID) [PMID 35271311]; GABARAP (IntAct) [PMID 20562859]; GABARAPL2 (IntAct) [PMID 20562859].
RPS25 interacts with GCG (BioGRID) [PMID 30713523]; GPC1 (BioGRID) [PMID 27576135]; GRB2 (IntAct) [PMID 12577067]; GSPT1 (BioGRID) [PMID 35271311]; H1-5 (BioGRID) [PMID 33961781]; H2AC21 (IntAct/BioGRID) [PMID 30021884]; H4C1 (BioGRID) [PMID 30804502]; H4C11 (BioGRID) [PMID 30804502]; H4C12 (BioGRID) [PMID 30804502]; H4C13 (BioGRID) [PMID 30804502]; H4C14 (BioGRID) [PMID 30804502]; H4C15 (BioGRID) [PMID 30804502]; H4C16 (BioGRID) [PMID 30804502]; H4C2 (BioGRID) [PMID 30804502]; H4C3 (BioGRID) [PMID 30804502]; H4C4 (BioGRID) [PMID 30804502]; H4C5 (BioGRID) [PMID 30804502]; H4C6 (BioGRID) [PMID 30804502]; H4C8 (BioGRID) [PMID 30804502]; H4C9 (BioGRID) [PMID 30804502]; HAP1 (IntAct/BioGRID/HPRD) [PMID 16169070]; HDAC2 (BioGRID) [PMID 30737378]; HDAC6 (BioGRID) [PMID 35676659]; HEXIM1 (BioGRID) [PMID 29845934]; HEY1 (BioGRID) [PMID 27129302].
RPS25 interacts with HMBOX1 (IntAct/BioGRID) [PMID 32296183]; HMGB1 (IntAct/BioGRID) [PMID 29721183]; HMGB2 (BioGRID) [PMID 35271311]; HNF4A (BIND) [PMID 14988562]; HNRNPA1L2 (IntAct/BioGRID) [PMID 30021884]; HNRNPK (IntAct) [PMID 16518874]; HNRNPM (BioGRID) [PMID 22939629]; HNRNPU (IntAct/BioGRID) [PMID 26344197, 26496610]; HOMEZ (BioGRID) [PMID 32296183]; HOOK2 (IntAct) [PMID 34882091]; HSPA5 (BioGRID) [PMID 22939629, 36042349]; HSPA8 (BioGRID) [PMID 32687490]; HUWE1 (BioGRID) [PMID 25147182]; ICAM1 (BioGRID) [PMID 23463506]; IGSF8 (BioGRID) [PMID 23463506]; IKZF1 (BioGRID) [PMID 35583604]; IKZF3 (BioGRID) [PMID 35583604]; ILF3 (BioGRID) [PMID 22939629, 35271311]; INS (BioGRID) [PMID 32457219]; ITFG1 (BioGRID) [PMID 25437307]; ITGA4 (BioGRID) [PMID 22623428]; JUN (IntAct) [PMID 25609649]; KAT6A (BioGRID) [PMID 36180891]; KDR (IntAct) [PMID 31585087]; KIF2C (IntAct/BioGRID) [PMID 26496610].
RPS25 interacts with KLF4 (IntAct/BioGRID) [PMID 35140242]; KRAS (BioGRID) [PMID 27684187]; KRT17 (BioGRID) [PMID 29859926]; LARP7 (BioGRID) [PMID 26725010, 29845934]; LIN28A (IntAct) [PMID 34816099]; LMNA (BioGRID) [PMID 25948554]; LMO7 (IntAct/BioGRID) [PMID 30021884]; LOXL2 (BioGRID) [PMID 31409639]; LRRK2 (IntAct) [PMID 31046837]; MAP3K4 (IntAct/BioGRID) [PMID 30021884]; MAPRE1 (BioGRID) [PMID 35271311]; MAPT (IntAct) [PMID 26269332, 35063084]; MAX (BIND) [PMID 12808131]; MBD5 (BioGRID) [PMID 36180891]; MBD6 (BioGRID) [PMID 36180891]; MCM2 (BioGRID) [PMID 25963833]; MCTS1 (BioGRID) [PMID 35831314]; MDM2 (BioGRID) [PMID 22777350]; MEN1 (BioGRID) [PMID 35850772]; MEPCE (BioGRID) [PMID 29845934]; METAP2 (BioGRID) [PMID 35271311]; METTL14 (IntAct/BioGRID) [PMID 29507755]; MICALL2 (BioGRID) [PMID 36307841]; MYC (BIND/BioGRID) [PMID 12808131, 29467282, 35013218, 36424410]; MYCN (BioGRID) [PMID 35013218].
RPS25 interacts with NACA2 (BioGRID) [PMID 22939629]; NCAPH (BioGRID) [PMID 35271311]; NCBP2 (IntAct) [PMID 32960270]; NCL (BioGRID) [PMID 27049334]; NEK4 (IntAct/BioGRID) [PMID 25798074]; NFX1 (BioGRID) [PMID 31059266]; NKAPD1 (IntAct/BioGRID) [PMID 32296183]; NLE1 (BioGRID) [PMID 37689310]; NOP56 (IntAct/BioGRID) [PMID 26496610]; NPM1 (IntAct/BioGRID) [PMID 26496610]; NR2C2 (BioGRID) [PMID 30463901]; NTRK1 (BioGRID) [PMID 25921289]; NUDCD2 (BioGRID) [PMID 32665550]; OPTN (BioGRID) [PMID 33545068]; PAFAH1B1 (BioGRID) [PMID 37689310]; PAGE4 (BioGRID) [PMID 32698014]; PAK4 (IntAct) [PMID 29100370]; PAN2 (BioGRID) [PMID 23398456]; PCBP1 (BioGRID) [PMID 27684187, 35102251]; PCM1 (BioGRID) [PMID 35831314]; PDZD8 (BioGRID) [PMID 35271311]; PEX5L (IntAct/BioGRID) [PMID 30021884]; PHB1 (BioGRID) [PMID 27025967]; PHF6 (BioGRID) [PMID 22720776]; PHLDB1 (IntAct/BioGRID) [PMID 30021884].
RPS25 interacts with PIAS1 (BioGRID) [PMID 34537242]; PIH1D1 (BioGRID) [PMID 28515276]; PLEKHA4 (BioGRID) [PMID 31091453]; POU5F1 (BioGRID) [PMID 21151833]; PPP1CC (BioGRID) [PMID 30344098]; PPP6R3 (BioGRID) [PMID 35831314]; PRKAB2 (IntAct) [PMID 24625528]; PRKN (IntAct/BioGRID) [PMID 24244333, 25959826, 32929329, 35256949, 35509820]; PRPF8 (BioGRID) [PMID 22939629, 28515276]; PSMD9 (BioGRID) [PMID 34077860]; PSPC1 (BioGRID) [PMID 35271311]; PTEN (BioGRID) [PMID 26561776, 31685992]; PYM1 (BioGRID) [PMID 22863883]; RACK1 (IntAct/BioGRID) [PMID 22939629, 25901680, 29143818, 35271311]; RAD21 (BioGRID) [PMID 22145905]; RANBP9 (BioGRID) [PMID 34383978]; RARA (BioGRID) [PMID 26496610]; RBBP5 (BioGRID) [PMID 37689310]; RBM39 (BioGRID) [PMID 28302793, 35271311]; RBM42 (BioGRID) [PMID 35271311]; RBM45 (IntAct/BioGRID) [PMID 26979993]; RBM8A (BioGRID) [PMID 35271311]; RC3H1 (BioGRID) [PMID 26170170, 30209976]; RC3H2 (BioGRID) [PMID 30209976]; RCHY1 (BioGRID) [PMID 34091597].
RPS25 interacts with RECQL4 (BioGRID) [PMID 29229926]; REST (BioGRID) [PMID 27976729]; RET (BioGRID) [PMID 35831314]; RICTOR (BioGRID) [PMID 35973513]; RIN3 (IntAct/BioGRID) [PMID 32552912]; RIOK1 (BioGRID) [PMID 21081503]; RIOK3 (BioGRID) [PMID 35271311]; RNF123 (BioGRID) [PMID 29676528]; RNF31 (BioGRID) [PMID 27545878]; RO60 (BioGRID) [PMID 35831314]; RPL10 (IntAct/BioGRID) [PMID 26344197, 26496610]; RPL10A (IntAct/BioGRID) [PMID 22939629, 25901680, 26344197, 29143818]; RPL10L (IntAct/BioGRID) [PMID 22939629, 25901680, 29143818]; RPL11 (IntAct/BioGRID) [PMID 22939629, 25901680, 26344197, 29143818, 35271311, 35831314]; RPL12 (BioGRID) [PMID 22939629, 26344197]; RPL13 (IntAct/BioGRID) [PMID 22939629, 25901680, 26344197, 29143818, 35271311]; RPL13A (IntAct/BioGRID) [PMID 25901680, 26344197, 29143818]; RPL14 (IntAct/BioGRID) [PMID 22939629, 25901680, 26344197, 29143818]; RPL15 (IntAct/BioGRID) [PMID 22939629, 25901680, 26344197, 29143818]; RPL17 (IntAct/BioGRID) [PMID 22939629, 25901680, 29143818]; RPL18 (IntAct/BioGRID) [PMID 22939629, 25901680, 26344197, 29143818]; RPL18A (IntAct/BioGRID) [PMID 25901680, 26344197, 29143818]; RPL19 (IntAct/BioGRID) [PMID 22939629, 25901680, 26344197, 29143818, 35271311]; RPL21 (IntAct/BioGRID) [PMID 22939629, 25901680, 26344197, 29143818]; RPL22 (IntAct/BioGRID) [PMID 25901680, 26344197, 29143818].
RPS25 interacts with RPL23 (IntAct/BioGRID) [PMID 22939629, 25901680, 26344197, 29143818]; RPL23A (IntAct/BioGRID) [PMID 22939629, 25901680, 26344197, 29143818]; RPL24 (IntAct/BioGRID) [PMID 22939629, 25901680, 26344197, 29143818]; RPL26 (IntAct/BioGRID) [PMID 25901680, 26344197, 29143818]; RPL27 (IntAct/BioGRID) [PMID 25901680, 26344197, 29143818]; RPL27A (IntAct/BioGRID) [PMID 22939629, 25901680, 26344197, 29143818]; RPL28 (IntAct/BioGRID) [PMID 25901680, 26344197, 29143818]; RPL29 (IntAct/BioGRID) [PMID 25901680, 26344197, 29143818]; RPL3 (IntAct/BioGRID) [PMID 25901680, 26344197, 29143818]; RPL30 (IntAct/BioGRID) [PMID 25901680, 26344197, 29143818]; RPL31 (IntAct/BioGRID) [PMID 25901680, 26344197, 29143818]; RPL32 (IntAct) [PMID 25901680, 29143818]; RPL34 (IntAct/BioGRID) [PMID 25901680, 26344197, 29143818]; RPL35 (IntAct/BioGRID) [PMID 25901680, 26344197, 29143818, 33961781]; RPL35A (IntAct/BioGRID) [PMID 25901680, 26344197, 29143818]; RPL36 (IntAct/BioGRID) [PMID 22939629, 25901680, 26344197, 29143818]; RPL36A (IntAct) [PMID 25901680, 29143818]; RPL37 (IntAct) [PMID 25901680, 29143818]; RPL37A (IntAct/BioGRID) [PMID 22939629, 25901680, 26344197, 29143818]; RPL38 (IntAct/BioGRID) [PMID 22939629, 25901680, 26344197, 29143818]; RPL39 (IntAct) [PMID 25901680, 29143818]; RPL3L (BioGRID) [PMID 26344197]; RPL4 (IntAct/BioGRID) [PMID 22939629, 25901680, 26344197, 29143818, 35271311]; RPL41 (IntAct) [PMID 25901680, 29143818]; RPL5 (IntAct/BioGRID) [PMID 22939629, 25901680, 26344197, 29143818, 35271311].
RPS25 interacts with RPL6 (IntAct/BioGRID) [PMID 22939629, 25901680, 26344197, 29143818]; RPL7 (IntAct/BioGRID) [PMID 22939629, 25901680, 26344197, 29143818]; RPL7A (IntAct/BioGRID) [PMID 22939629, 25901680, 26344197, 29143818]; RPL8 (IntAct/BioGRID) [PMID 22863883, 25901680, 26344197, 29143818]; RPL9 (IntAct/BioGRID) [PMID 25901680, 26344197, 29143818]; RPL9P7 (IntAct/BioGRID) [PMID 25901680, 26344197, 29143818]; RPL9P8 (IntAct/BioGRID) [PMID 25901680, 26344197, 29143818]; RPLP0 (BioGRID) [PMID 22939629, 26344197]; RPLP0P6 (BioGRID) [PMID 22939629]; RPLP1 (BioGRID) [PMID 22939629, 26344197]; RPLP2 (BioGRID) [PMID 22939629, 26344197]; RPS10 (IntAct/BioGRID) [PMID 22863883, 22939629, 25901680, 26344197, 29143818, 35831314]; RPS11 (IntAct/BioGRID) [PMID 20951136, 25901680, 26344197, 29143818, 35271311]; RPS12 (IntAct/BioGRID) [PMID 20951136, 22863883, 26344197, 29143818, 35831314]; RPS13 (IntAct/BioGRID) [PMID 22863883, 22939629, 25901680, 26344197, 29143818]; RPS14 (IntAct/BioGRID) [PMID 20951136, 22863883, 22939629, 25901680, 26344197, 29143818 and 1 more]; RPS15 (IntAct/BioGRID) [PMID 22863883, 22939629, 25901680, 26344197, 29143818, 35831314]; RPS15A (IntAct/BioGRID) [PMID 22863883, 25901680, 26344197, 29143818, 35831314]; RPS16 (IntAct/BioGRID) [PMID 20951136, 22863883, 22939629, 25901680, 26344197, 29143818 and 1 more]; RPS17 (IntAct/BioGRID) [PMID 20951136, 22863883, 22939629, 25901680, 29143818, 35831314]; RPS18 (IntAct/BioGRID) [PMID 22863883, 25901680, 26344197, 29143818]; RPS19 (IntAct/BioGRID) [PMID 20951136, 22863883, 22939629, 25901680, 26344197, 29143818 and 2 more]; RPS2 (IntAct/BioGRID) [PMID 22863883, 22939629, 25901680, 26344197, 29143818, 35831314]; RPS20 (IntAct/BioGRID) [PMID 20951136, 22863883, 22939629, 25901680, 26344197, 29143818 and 1 more]; RPS21 (IntAct/BioGRID) [PMID 20951136, 22939629, 25901680, 29143818, 35831314].
RPS25 interacts with RPS23 (IntAct/BioGRID) [PMID 22863883, 22939629, 25901680, 26344197, 29143818, 35831314]; RPS24 (IntAct/BioGRID) [PMID 22863883, 22939629, 25901680, 29143818]; RPS26 (IntAct/BioGRID) [PMID 20951136, 22863883, 22939629, 25901680, 26344197, 29143818]; RPS27 (IntAct/BioGRID) [PMID 25901680, 26344197, 29143818, 35831314]; RPS27A (IntAct/BioGRID) [PMID 25901680, 26344197, 29143818]; RPS27L (BioGRID) [PMID 22939629]; RPS28 (IntAct/BioGRID) [PMID 20951136, 22863883, 22939629, 25901680, 29143818]; RPS29 (IntAct/BioGRID) [PMID 20951136, 22863883, 25901680, 29143818]; RPS3 (IntAct/BioGRID) [PMID 22863883, 22939629, 25901680, 26344197, 29143818, 33961781 and 1 more]; RPS3A (IntAct/BioGRID) [PMID 22863883, 22939629, 25901680, 26344197, 29143818, 33961781 and 1 more]; RPS4X (IntAct/BioGRID) [PMID 22863883, 22939629, 25901680, 26344197, 29143818]; RPS5 (IntAct/BioGRID) [PMID 22863883, 25901680, 26344197, 29143818, 30021884, 35831314]; RPS6 (IntAct/BioGRID) [PMID 22863883, 22939629, 25901680, 26344197, 29143818, 35831314]; RPS6KB2 (BioGRID) [PMID 25324306]; RPS7 (IntAct/BioGRID) [PMID 22863883, 22939629, 25901680, 26344197, 29143818, 35831314]; RPS8 (IntAct/BioGRID) [PMID 22863883, 22939629, 25901680, 26344197, 29143818, 33961781]; RPS9 (IntAct/BioGRID) [PMID 22863883, 22939629, 25901680, 26344197, 29143818, 35831314]; RPSA (IntAct/BioGRID) [PMID 22939629, 25901680, 29143818, 33961781, 35831314]; RRS1 (IntAct/BioGRID) [PMID 28514442, 33961781]; RUFY1 (BioGRID) [PMID 36282215]; SEC61B (BioGRID) [PMID 35271311]; SENP2 (BioGRID) [PMID 29969578]; SERBP1 (BioGRID) [PMID 22863883]; SFN (BioGRID) [PMID 17361185]; SGSM2 (IntAct/BioGRID/HPRD) [PMID 16169070].
RPS25 interacts with SLC26A4-AS1 (BioGRID) [PMID 32939012]; SLFN11 (BioGRID) [PMID 33536335]; SMURF1 (BioGRID) [PMID 23184937]; SNRNP70 (BioGRID) [PMID 29802200]; SNW1 (IntAct) [PMID 20467437]; SPDL1 (BioGRID) [PMID 30258100]; SPOP (BioGRID) [PMID 32905556]; SPRTN (BioGRID) [PMID 33567341]; SRP14 (BioGRID) [PMID 35271311]; SRP19 (BioGRID) [PMID 35271311]; SRP68 (BioGRID) [PMID 35271311]; SRP72 (BioGRID) [PMID 35271311]; SRP9 (BioGRID) [PMID 35271311]; SSB (BioGRID) [PMID 35271311]; STAC3 (IntAct/BioGRID) [PMID 32296183]; STAU1 (BioGRID) [PMID 36232890]; STIP1 (BioGRID) [PMID 33239621]; SWSAP1 (IntAct) [PMID 31665741]; TAF1 (BIND) [PMID 12808131]; TARDBP (BioGRID) [PMID 20020773]; TFCP2 (BioGRID) [PMID 31501420]; THAP1 (IntAct/BioGRID) [PMID 25416956]; TLE2 (BioGRID) [PMID 37689310]; TNF (BioGRID) [PMID 27545878]; TNIP2 (BioGRID) [PMID 27609421].
RPS25 interacts with TP53 (BioGRID) [PMID 23443559]; TPT1 (IntAct/BioGRID) [PMID 27607350, 35271311]; TRIM25 (BioGRID) [PMID 29117863]; TRIM28 (BioGRID) [PMID 29955894]; TRIM31 (BioGRID) [PMID 34650049]; TRIM37 (BioGRID) [PMID 33194618]; TRIM67 (BioGRID) [PMID 36215168]; TSPYL2 (IntAct/BioGRID) [PMID 32296183]; TSR1 (BioGRID) [PMID 22863883, 35271311, 35831314]; TUBA1B (BioGRID) [PMID 35831314]; TUBG1 (BioGRID) [PMID 23443559]; TUBGCP3 (BioGRID) [PMID 23443559]; UBA52 (IntAct/BioGRID) [PMID 25901680, 26344197, 29143818]; UBB (BioGRID) [PMID 26344197]; UBC (BioGRID) [PMID 26344197]; UBL4A (BioGRID) [PMID 23246001]; UBQLN1 (BioGRID) [PMID 33277362]; UFL1 (BioGRID) [PMID 32807901]; UPF2 (BIND/IntAct/BioGRID/HPRD) [PMID 15231747]; USP14 (BioGRID) [PMID 30425250]; VCAM1 (IntAct/BioGRID) [PMID 19738201, 22623428]; VCP (BioGRID) [PMID 23443559, 35562734]; VPS4B (BioGRID) [PMID 27684187]; VRK1 (BioGRID) [PMID 28927264]; WDR76 (BioGRID) [PMID 25817432].
RPS25 interacts with WDR77 (BioGRID) [PMID 28977470]; WWP2 (BioGRID) [PMID 31048545]; XPO1 (BioGRID) [PMID 26673895]; YAP1 (BioGRID) [PMID 31501420]; ZBTB1 (BioGRID) [PMID 24657165]; ZBTB14 (IntAct/BioGRID) [PMID 32296183]; ZC3H18 (IntAct/BioGRID) [PMID 29298432]; ZDHHC18 (BioGRID) [PMID 30658672]; ZDHHC23 (BioGRID) [PMID 30658672]; ZDHHC5 (IntAct) [PMID 31402609]; ZRANB1 (BioGRID) [PMID 35944360].
RPS25 is in a complex with FAU (IntAct/CORUM) [PMID 14681386, 14681455, 15883184, 25901680, 30075139]; RACK1 (IntAct) [PMID 14681455, 25901680, 30075139]; RNA18S5 (IntAct) [PMID 14681455, 25901680, 30075139]; RPL10 (CORUM) [PMID 14681386]; RPL10A (CORUM) [PMID 14681386]; RPL11 (CORUM) [PMID 14681386]; RPL12 (CORUM) [PMID 14681386]; RPL13 (CORUM) [PMID 14681386]; RPL13A (CORUM) [PMID 14681386]; RPL14 (CORUM) [PMID 14681386]; RPL15 (CORUM) [PMID 14681386]; RPL17 (CORUM) [PMID 14681386]; RPL18 (CORUM) [PMID 14681386]; RPL18A (CORUM) [PMID 14681386]; RPL19 (CORUM) [PMID 14681386]; RPL21 (CORUM) [PMID 14681386]; RPL22 (CORUM) [PMID 14681386]; RPL23 (CORUM) [PMID 14681386]; RPL23A (CORUM) [PMID 14681386]; RPL24 (CORUM) [PMID 14681386]; RPL26 (CORUM) [PMID 14681386]; RPL27 (CORUM) [PMID 14681386]; RPL27A (CORUM) [PMID 14681386]; RPL28 (CORUM) [PMID 14681386]; RPL29 (CORUM) [PMID 14681386].
RPS25 is in a complex with RPL3 (CORUM) [PMID 14681386]; RPL30 (CORUM) [PMID 14681386]; RPL31 (CORUM) [PMID 14681386]; RPL32 (CORUM) [PMID 14681386]; RPL34 (CORUM) [PMID 14681386]; RPL35 (CORUM) [PMID 14681386]; RPL35A (CORUM) [PMID 14681386]; RPL36 (CORUM) [PMID 14681386]; RPL36A (CORUM) [PMID 14681386]; RPL37 (CORUM) [PMID 14681386]; RPL37A (CORUM) [PMID 14681386]; RPL38 (CORUM) [PMID 14681386]; RPL39 (CORUM) [PMID 14681386]; RPL4 (CORUM) [PMID 14681386]; RPL41 (CORUM) [PMID 14681386]; RPL5 (CORUM) [PMID 14681386]; RPL6 (CORUM) [PMID 14681386]; RPL7 (CORUM) [PMID 14681386]; RPL7A (CORUM) [PMID 14681386]; RPL8 (CORUM) [PMID 14681386]; RPL9 (CORUM) [PMID 14681386]; RPL9P7 (CORUM) [PMID 14681386]; RPL9P8 (CORUM) [PMID 14681386]; RPLP0 (CORUM) [PMID 14681386]; RPLP1 (CORUM) [PMID 14681386].
RPS25 is in a complex with RPLP2 (CORUM) [PMID 14681386]; RPS10 (IntAct/CORUM) [PMID 14681386, 14681455, 15883184, 25901680, 30075139]; RPS11 (IntAct/CORUM) [PMID 14681386, 14681455, 15883184, 25901680, 30075139]; RPS12 (IntAct/CORUM) [PMID 14681386, 14681455, 15883184, 25901680, 30075139]; RPS13 (IntAct/CORUM) [PMID 14681386, 14681455, 15883184, 25901680, 30075139]; RPS14 (IntAct/CORUM) [PMID 14681386, 14681455, 15883184, 25901680, 30075139]; RPS15 (IntAct/CORUM) [PMID 14681386, 14681455, 15883184, 25901680, 30075139]; RPS15A (IntAct/CORUM) [PMID 14681386, 14681455, 15883184, 25901680, 30075139]; RPS16 (IntAct/CORUM) [PMID 14681386, 14681455, 15883184, 25901680, 30075139]; RPS17 (IntAct/CORUM) [PMID 14681386, 14681455, 15883184, 25901680, 30075139]; RPS18 (IntAct/CORUM) [PMID 14681386, 14681455, 15883184, 25901680, 30075139]; RPS19 (IntAct/CORUM) [PMID 14681386, 14681455, 15883184, 25901680, 30075139]; RPS2 (IntAct/CORUM) [PMID 14681386, 14681455, 15883184, 25901680, 30075139]; RPS20 (IntAct/CORUM) [PMID 14681386, 14681455, 15883184, 25901680, 30075139]; RPS21 (IntAct/CORUM) [PMID 14681386, 14681455, 15883184, 25901680, 30075139]; RPS23 (IntAct/CORUM) [PMID 14681386, 14681455, 15883184, 25901680, 30075139]; RPS24 (IntAct/CORUM) [PMID 14681386, 14681455, 15883184, 25901680, 30075139]; RPS26 (IntAct/CORUM) [PMID 14681386, 14681455, 15883184, 25901680, 30075139]; RPS27 (CORUM) [PMID 14681386]; RPS27A (IntAct/CORUM) [PMID 14681386, 14681455, 15883184, 25901680, 30075139]; RPS28 (IntAct/CORUM) [PMID 14681386, 14681455, 15883184, 25901680, 30075139]; RPS29 (IntAct/CORUM) [PMID 14681386, 14681455, 15883184, 25901680, 30075139]; RPS3 (IntAct/CORUM) [PMID 14681386, 14681455, 15883184, 25901680, 30075139]; RPS3A (IntAct/CORUM) [PMID 14681386, 14681455, 15883184, 25901680, 30075139]; RPS4X (CORUM) [PMID 14681386, 15883184].
RPS25 is in a complex with RPS4Y1 (CORUM) [PMID 14681386]; RPS5 (IntAct/CORUM) [PMID 14681386, 14681455, 15883184, 25901680, 30075139]; RPS6 (IntAct/CORUM) [PMID 14681386, 14681455, 15883184, 25901680, 30075139]; RPS7 (IntAct/CORUM) [PMID 14681386, 14681455, 15883184, 25901680, 30075139]; RPS8 (IntAct/CORUM) [PMID 14681386, 14681455, 15883184, 25901680, 30075139]; RPS9 (IntAct/CORUM) [PMID 14681386, 14681455, 15883184, 25901680, 30075139]; RPSA (IntAct/CORUM) [PMID 14681386, 14681455, 15883184, 25901680, 30075139]; UBA52 (CORUM) [PMID 14681386].